peroxisome biogenesis disorder 6A
Saccharomyces cerevisiae S288C, Alliance of Genome Resources disease annotations

A Zellweger syndrome that has material basis in homozygous or compound heterozygous mutation in the PEX10 gene on chromosome 1p36.

Identifier: DOID:0080481
Synonyms: PBD6A; Peroxisome Biogenesis Disorder 6A (Zellweger)
Parent terms: is a peroxisomal biogenesis disorder; is a Zellweger syndrome
Evidence codes: IEA electronic annotation

Associated genes (1):
- PEX10 (ubiquitin-protein ligase peroxin 10): implicated via orthology, IEA based on PEX10 (Hsa)
